CLTC (Homo sapiens): relations recorded in curated interaction databases

CLTC interacts with AAK1 (IntAct/BioGRID) [PMID 26496610]; AAR2 (BioGRID) [PMID 28515276]; ABCA2 (IntAct/BioGRID) [PMID 26496610]; ABCC2 (BioGRID) [PMID 31316180]; ABCC6 (BioGRID) [PMID 29704455]; ACE2 (BioGRID) [PMID 36057605]; ACO1 (IntAct/BioGRID) [PMID 23414517]; ACTA1 (BioGRID) [PMID 35831314]; ACTB (IntAct/BioGRID) [PMID 26496610]; ACTC1 (BioGRID) [PMID 30890647]; ACTG1 (BioGRID) [PMID 35831314]; ACTN1 (BioGRID) [PMID 35831314]; ACTN4 (BioGRID) [PMID 35831314]; ADRA1A (IntAct) [PMID 23460120]; ADRB2 (BioGRID) [PMID 12163475, 23236378, 28388416]; ADRM1 (BioGRID) [PMID 35831314]; AFTPH (BioGRID) [PMID 15758025]; AGR2 (BioGRID) [PMID 30575818]; AGRN (BioGRID) [PMID 29872149]; AHCY (IntAct) [PMID 28877994]; AIMP2 (BioGRID) [PMID 31792442]; AKT1 (BioGRID) [PMID 16027165]; ALDH1B1 (BioGRID) [PMID 35831314]; AMPH (BioGRID/HPRD) [PMID 9280305, 9603201, 10748223]; ANKRD55 (BioGRID) [PMID 31620119].
CLTC interacts with ANLN (IntAct/BioGRID) [PMID 26496610, 31586073]; ANTXR1 (IntAct) [PMID 37100772]; AP1B1 (IntAct/BioGRID/HPRD) [PMID 9280305, 11451993, 37100772]; AP1G1 (BioGRID/HPRD) [PMID 11387476, 11451993, 17052248, 21411634]; AP2A1 (IntAct/BioGRID/HPRD) [PMID 10336464, 26496610]; AP2A2 (IntAct/BioGRID) [PMID 9280305, 17052248, 26496610]; AP2B1 (IntAct/BioGRID) [PMID 10748223, 17052248, 26496610]; AP2M1 (IntAct/BioGRID) [PMID 19380743, 26496610, 34964704]; AP3B1 (BioGRID/HPRD) [PMID 9545220, 35831314]; AP3B2 (BioGRID/HPRD) [PMID 9545220]; AP3D1 (BioGRID) [PMID 21411634]; APOE (BioGRID) [PMID 27684187]; AR (BioGRID) [PMID 32814769]; ARF6 (BioGRID) [PMID 16413285, 17719203]; ARHGAP1 (BioGRID) [PMID 35831314]; ARHGAP18 (BioGRID) [PMID 35271311]; ARHGEF1 (BioGRID) [PMID 35831314]; ARHGEF2 (BioGRID) [PMID 35831314]; ARIH2 (BioGRID) [PMID 31253590]; ARL6 (BioGRID) [PMID 35844135]; ARMCX3 (IntAct/BioGRID/HPRD) [PMID 16169070]; ARR3 (HPRD) [PMID 9827808]; ARRB1 (IntAct/BioGRID/HPRD) [PMID 9169477, 16709866, 17620599, 24502978, 33844281]; ARRB2 (IntAct/BioGRID/HPRD) [PMID 9169477, 10097102, 32962859, 35044719, 37100772]; ARX (IntAct/BioGRID) [PMID 26496610].
CLTC interacts with ASXL1 (BioGRID) [PMID 36180891]; ASXL2 (BioGRID) [PMID 36180891]; ATG16L1 (BioGRID) [PMID 20639872, 29360461, 30196744]; ATP1A1 (BioGRID) [PMID 26344197, 35681168]; ATP1A2 (BioGRID) [PMID 26344197]; ATP1A3 (BioGRID) [PMID 26344197]; ATP4A (BioGRID) [PMID 17255364]; ATP5F1C (BioGRID) [PMID 26344197]; ATP6V0A1 (IntAct/BioGRID) [PMID 26496610]; ATP6V0D1 (IntAct/BioGRID) [PMID 26496610]; ATP6V1B2 (IntAct/BioGRID) [PMID 26496610]; ATP6V1D (IntAct/BioGRID) [PMID 26496610]; ATR (IntAct/BioGRID) [PMID 25852190]; ATXN3 (BioGRID) [PMID 30455355]; AURKB (BioGRID) [PMID 31586073]; AVPR2 (BioGRID) [PMID 23236378]; BAG1 (BioGRID) [PMID 34428256]; BAG2 (BioGRID) [PMID 33961781]; BAG5 (BioGRID) [PMID 32850835]; BAP1 (BioGRID) [PMID 35446349]; BCR (IntAct) [PMID 15494376]; BGLT3 (BioGRID) [PMID 32347575]; BIN1 (BioGRID) [PMID 9195986]; BIRC3 (BioGRID) [PMID 30948266]; BLOC1S1 (BioGRID) [PMID 26344197].
CLTC interacts with BMI1 (IntAct/BioGRID) [PMID 34316702]; BMP2K (IntAct/BioGRID) [PMID 26496610]; BMPR1A (BioGRID) [PMID 27684187]; BRCA1 (BioGRID) [PMID 26831064]; BRD1 (IntAct/BioGRID) [PMID 27142060]; BRD4 (BioGRID) [PMID 30554943, 31239290]; BSG (BioGRID) [PMID 34709727]; BTBD3 (IntAct/BioGRID) [PMID 26496610]; BTF3 (BioGRID) [PMID 33644029]; BTG3 (IntAct) [PMID 35914814]; C10orf88 (IntAct/BioGRID/HPRD) [PMID 16169070, 26496610, 28514442, 33961781]; C18orf54 (IntAct/BioGRID) [PMID 30021884]; C9orf78 (BioGRID) [PMID 35241646]; CACYBP (BioGRID) [PMID 35831314]; CAD (BioGRID) [PMID 26344197]; CALCOCO2 (BioGRID) [PMID 33545068]; CAND1 (IntAct/BioGRID) [PMID 21145461]; CANX (BioGRID) [PMID 26344197]; CAPZA1 (BioGRID) [PMID 35831314]; CAPZA2 (IntAct/BioGRID) [PMID 26496610]; CAPZB (BioGRID) [PMID 35271311, 35831314]; CAV1 (IntAct/BioGRID) [PMID 26496610]; CBX3 (BioGRID) [PMID 35831314]; CCAR2 (BioGRID) [PMID 35831314]; CCDC115 (IntAct/BioGRID) [PMID 26496610].
CLTC interacts with CCDC47 (BioGRID) [PMID 26344197]; CCDC8 (BioGRID) [PMID 24711643]; CCNF (BioGRID) [PMID 36114006]; CCT3 (BioGRID) [PMID 26344197]; CCT6A (BioGRID) [PMID 26344197]; CCT6B (BioGRID) [PMID 26344197]; CD177 (IntAct) [PMID 21193407]; CD247 (IntAct) [PMID 24502978]; CDC42 (BioGRID) [PMID 31871319]; CDC73 (BioGRID) [PMID 27462432]; CDCA5 (BioGRID) [PMID 31010829]; CDK2 (IntAct/BioGRID) [PMID 21319273, 26496610]; CDK5RAP2 (BioGRID) [PMID 29162697]; CDK9 (BioGRID) [PMID 26209609]; CEP97 (IntAct/BioGRID) [PMID 26638075]; CFTR (IntAct/BioGRID) [PMID 26618866, 29924966, 36012204]; CHCHD1 (BioGRID) [PMID 32877691]; CHMP1A (IntAct/BioGRID) [PMID 26496610]; CHMP1B (IntAct/BioGRID) [PMID 26496610]; CHMP4B (IntAct/BioGRID) [PMID 26496610, 31586073]; CHUK (IntAct) [PMID 14743216]; CIAO1 (BioGRID) [PMID 37689310]; CIC (BioGRID) [PMID 29844126]; CISD1 (BioGRID) [PMID 26344197]; CIT (BioGRID) [PMID 31586073].
CLTC interacts with CKAP5 (BioGRID) [PMID 35831314]; CLDN2 (IntAct) [PMID 34964704]; CLEC4E (BioGRID) [PMID 34709727]; CLINT1 (IntAct/BioGRID/HPRD) [PMID 12429846, 12538641, 26496610]; CLTA (IntAct/BioGRID/HPRD) [PMID 12426379, 21297582, 26344197, 26496610, 30021884, 31672988 and 3 more]; CLTB (IntAct/BioGRID/HPRD) [PMID 12426379, 21411634, 26496610, 34079125, 35271311]; CLTCL1 (IntAct/BioGRID) [PMID 26496610]; CNDP2 (BioGRID) [PMID 35831314]; CNTRL (IntAct/BioGRID) [PMID 26638075]; COLGALT1 (BioGRID) [PMID 35831314]; COPS5 (IntAct/BioGRID) [PMID 21145461]; CPSF6 (BioGRID) [PMID 35831314]; CPSF7 (IntAct/BioGRID) [PMID 26496610]; CPVL (IntAct/BioGRID) [PMID 26496610]; CRTC2 (IntAct/BioGRID) [PMID 26496610]; CRTC3 (IntAct/BioGRID) [PMID 26496610]; CSNK1A1 (IntAct/BioGRID) [PMID 26496610]; CSNK1E (IntAct/BioGRID) [PMID 26496610]; CSNK2A2 (BioGRID) [PMID 35271311]; CTBP1 (IntAct) [PMID 31041561]; CTPS2 (BioGRID) [PMID 35831314]; CTTN (IntAct) [PMID 28877994]; CUL1 (IntAct/BioGRID) [PMID 21145461]; CUL2 (IntAct/BioGRID) [PMID 21145461]; CUL3 (IntAct/BioGRID) [PMID 21145461, 35563538].
CLTC interacts with CUL5 (IntAct/BioGRID) [PMID 21145461, 35831314]; CUL7 (BioGRID) [PMID 24711643]; CXCR2 (IntAct) [PMID 21876773]; CYC1 (BioGRID) [PMID 26344197]; CYFIP2 (BioGRID) [PMID 35831314]; CYLD (BioGRID) [PMID 27591049, 31067453]; DAB2 (IntAct/BioGRID) [PMID 22323290, 26496610]; DBN1 (IntAct/BioGRID) [PMID 26496610]; DCAF11 (BioGRID) [PMID 37689310]; DCAF7 (BioGRID) [PMID 37689310]; DCP1A (IntAct/BioGRID) [PMID 26496610]; DCTN1 (IntAct/BioGRID) [PMID 26638075]; DCUN1D1 (IntAct/BioGRID) [PMID 21145461]; DDOST (BioGRID) [PMID 26344197]; DDRGK1 (BioGRID) [PMID 32807901]; DDX19B (BioGRID) [PMID 35831314]; DDX39B (BioGRID) [PMID 35973989]; DDX3X (IntAct/BioGRID) [PMID 22810585, 35831314]; DENND1A (IntAct/BioGRID) [PMID 26496610]; DET1 (BioGRID) [PMID 37689310]; DHX38 (BioGRID) [PMID 26344197]; DISC1 (IntAct) [PMID 31413325]; DLGAP5 (IntAct) [PMID 37219487]; DLST (BioGRID) [PMID 35831314]; DNAJA1 (BioGRID) [PMID 33957083].
CLTC interacts with DNAJA3 (BioGRID) [PMID 22939629]; DNAJC6 (BioGRID/HPRD) [PMID 11470803, 12732633, 33957083]; DNAJC7 (IntAct/BioGRID) [PMID 26496610, 33957083, 35831314]; DNM1 (HPRD) [PMID 10336464]; DNM2 (BioGRID) [PMID 35831314]; DOCK7 (BioGRID) [PMID 35831314]; DPYSL2 (BioGRID) [PMID 35831314]; DRD2 (BioGRID) [PMID 32962859]; DSCAM (IntAct) [PMID 35914814]; DSCR9 (IntAct) [PMID 35914814]; DSTYK (IntAct/BioGRID) [PMID 26496610]; DTX3 (BioGRID) [PMID 33403043]; DUX4 (IntAct/BioGRID) [PMID 26816005]; DYRK1A (IntAct/BioGRID) [PMID 19722700, 35914814]; DYRK2 (IntAct) [PMID 32707033]; ECT2 (BioGRID) [PMID 31586073]; EDC3 (IntAct/BioGRID) [PMID 26496610]; EDC4 (IntAct/BioGRID) [PMID 26496610]; EDEM1 (BioGRID) [PMID 32423001]; EED (BioGRID) [PMID 24457600]; EEF2 (BioGRID) [PMID 35831314]; EFTUD2 (BioGRID) [PMID 28515276]; EGFL7 (IntAct/BioGRID) [PMID 26496610]; EGFR (BioGRID) [PMID 35614042]; EHBP1L1 (BioGRID) [PMID 35831314].
CLTC interacts with EHD1 (BioGRID) [PMID 11423532, 26344197]; EHD2 (BioGRID) [PMID 26344197]; EHD4 (IntAct/BioGRID) [PMID 26496610]; EIF3H (BioGRID) [PMID 32269044]; EIF4G1 (BioGRID) [PMID 35831314]; EIF6 (BioGRID) [PMID 26344197]; EP300 (IntAct/BioGRID) [PMID 21988832, 26496610]; EPHA2 (BioGRID) [PMID 23874206]; EPHA3 (BioGRID) [PMID 31577226]; EPN1 (IntAct/BioGRID/HPRD) [PMID 10692452, 26496610]; EPN2 (BioGRID/HPRD) [PMID 10567358]; EPS15 (IntAct/BioGRID) [PMID 18524853, 26496610]; ERBB2 (IntAct/BioGRID) [PMID 16314522]; ERBIN (IntAct/BioGRID) [PMID 26496610]; ERG (BioGRID) [PMID 24591637]; ERH (IntAct/BioGRID) [PMID 20360068]; ESR1 (IntAct/BioGRID) [PMID 21182205, 33731348, 34591612]; EZH2 (BioGRID) [PMID 36517590]; F8 (BioGRID) [PMID 17666399]; FAM83A (IntAct/BioGRID) [PMID 26496610]; FAM83B (IntAct/BioGRID) [PMID 26496610]; FAM83H (IntAct/BioGRID) [PMID 26496610]; FANCD2 (BioGRID) [PMID 31180492]; FASTKD2 (BioGRID) [PMID 26344197]; FBF1 (IntAct/BioGRID) [PMID 26638075].
CLTC interacts with FBXO43 (BioGRID) [PMID 34645483]; FBXO6 (BioGRID) [PMID 22268729]; FBXO7 (BioGRID) [PMID 27503909]; FBXW11 (BioGRID) [PMID 25332235, 25515538, 25900982]; FBXW7 (BioGRID) [PMID 33658012]; FCHO2 (IntAct/BioGRID) [PMID 26496610]; FGD5 (BioGRID) [PMID 33762435]; FKBP15 (BioGRID) [PMID 35831314]; FLNA (IntAct/BioGRID) [PMID 26496610]; FMR1 (IntAct) [PMID 31413325]; FN1 (IntAct/BioGRID) [PMID 19738201]; FYN (BioGRID) [PMID 17785434]; GABARAP (IntAct) [PMID 20562859]; GABARAPL1 (IntAct) [PMID 20562859]; GABARAPL2 (IntAct) [PMID 20562859]; GAK (IntAct/BioGRID/HPRD) [PMID 12732633, 26496610, 33957083]; GAPDH (BioGRID) [PMID 35831314]; GCNT1 (IntAct) [PMID 23027862]; GGA1 (BioGRID/HPRD) [PMID 11301005, 17052248, 17344219, 17506864]; GGA2 (BioGRID/HPRD) [PMID 11301005, 11387476, 17344219, 31076515]; GGA3 (BioGRID) [PMID 11301005]; GJA1 (BioGRID) [PMID 24705551]; GJB5 (BioGRID) [PMID 25388970]; GLDC (BioGRID) [PMID 34244482]; GNB2 (BioGRID) [PMID 37689310].
CLTC interacts with GRB2 (IntAct/BioGRID) [PMID 19380743, 31980649]; GRIN1 (HPRD) [PMID 10862698]; GRIN2D (HPRD) [PMID 10862698]; GRK2 (BioGRID) [PMID 32962859]; GRWD1 (BioGRID) [PMID 29991511]; GSK3B (BioGRID) [PMID 30711629]; GTF2I (BioGRID) [PMID 35831314]; GTSE1 (IntAct/BioGRID) [PMID 26496610, 37219487]; HAT1 (BioGRID) [PMID 35831314]; HAX1 (BioGRID) [PMID 32877691]; HDAC5 (BioGRID) [PMID 21081666]; HDAC6 (BioGRID) [PMID 35676659]; HDLBP (BioGRID) [PMID 36244648]; HELZ (IntAct/BioGRID) [PMID 26496610]; HERC1 (BioGRID) [PMID 9233772]; HERC2 (BioGRID) [PMID 29511261]; HEXIM1 (BioGRID) [PMID 29845934]; HGS (BioGRID/HPRD) [PMID 11532964, 16716190, 21411634, 28581508]; HIP1 (BIND/IntAct/BioGRID/HPRD) [PMID 11517213, 11532990, 11604514, 11889126, 22820750, 23836884 and 2 more]; HIP1R (IntAct/BioGRID) [PMID 11889126, 26496610]; HLA-C (IntAct) [PMID 17353931]; HMGB1 (BioGRID) [PMID 35831314]; HNRNPA1 (BioGRID) [PMID 25324306]; HNRNPA2B1 (BioGRID) [PMID 35271311]; HNRNPA3 (BioGRID) [PMID 35831314].
CLTC interacts with HNRNPL (BioGRID) [PMID 35831314]; HNRNPM (BioGRID) [PMID 35831314]; HSF1 (BioGRID) [PMID 36339263]; HSP90B1 (BioGRID) [PMID 26344197]; HSPA1A (IntAct/BioGRID) [PMID 26496610, 32687490, 33957083]; HSPA1B (BioGRID) [PMID 26496610, 32687490, 33957083]; HSPA1L (BioGRID) [PMID 33957083]; HSPA2 (BioGRID) [PMID 33957083]; HSPA4 (IntAct/BioGRID) [PMID 26496610, 35271311]; HSPA5 (BioGRID) [PMID 35831314, 36042349]; HSPA6 (BioGRID) [PMID 33957083]; HSPA7 (BioGRID) [PMID 26496610, 32687490, 33957083]; HSPA8 (IntAct/BioGRID) [PMID 27684187, 29568061, 32687490, 35831314]; HTR6 (BioGRID) [PMID 23027611]; HTRA4 (IntAct/BioGRID) [PMID 31470122]; HTT (IntAct) [PMID 17500595]; HUWE1 (BioGRID) [PMID 25147182]; IARS1 (BioGRID) [PMID 35831314]; IFITM1 (BioGRID) [PMID 34709727]; IFITM3 (BioGRID) [PMID 34709727]; IGF1R (BioGRID) [PMID 18286479]; IGF2BP3 (BioGRID) [PMID 35031058]; IKBKB (IntAct/BioGRID) [PMID 14743216, 25241761]; IKBKE (IntAct/BioGRID) [PMID 14743216, 17353931]; IKBKG (IntAct) [PMID 14743216].
CLTC interacts with IPO5 (BioGRID) [PMID 26344197]; IPO9 (BioGRID) [PMID 35831314]; IQGAP1 (IntAct/BioGRID) [PMID 26496610]; ISG15 (BioGRID) [PMID 16009940, 33024031]; IST1 (IntAct/BioGRID) [PMID 26496610]; ITGA4 (BioGRID) [PMID 22623428]; ITSN1 (BioGRID/HPRD) [PMID 10336464, 22558309]; JUN (IntAct) [PMID 25609649]; JUP (BioGRID) [PMID 27684187]; KAT6A (BioGRID) [PMID 36180891]; KATNIP (IntAct) [PMID 26714646]; KCTD9 (BioGRID) [PMID 36055981]; KIDINS220 (IntAct/BioGRID) [PMID 26496610]; KIF14 (BioGRID) [PMID 31586073]; KIF20A (BioGRID) [PMID 31586073]; KIF23 (BioGRID) [PMID 31586073]; KIT (BioGRID/HPRD) [PMID 9374546, 10477727]; KLC2 (BioGRID) [PMID 35831314]; KPNB1 (IntAct) [PMID 16314522]; KRT17 (BioGRID) [PMID 29859926]; KRT18 (BioGRID) [PMID 35831314]; L1TD1 (IntAct) [PMID 25702638]; LAMTOR1 (BioGRID) [PMID 34079125]; LARP7 (BioGRID) [PMID 26725010, 29845934]; LARS1 (BioGRID) [PMID 35831314].
CLTC interacts with LASP1 (BioGRID) [PMID 25982273]; LDLRAP1 (BioGRID/HPRD) [PMID 12221107]; LGALS9 (BioGRID) [PMID 31995728]; LGR4 (BioGRID) [PMID 24639526]; LIG1 (BioGRID) [PMID 35831314]; LIMA1 (IntAct/BioGRID) [PMID 26496610]; LMBR1L (BioGRID) [PMID 31073040]; LOXL2 (BioGRID) [PMID 31409639]; LRBA (BioGRID) [PMID 35831314]; LRRC31 (BioGRID) [PMID 33005030]; LRRK2 (IntAct/BioGRID) [PMID 17400507, 31046837]; MAD2L2 (BioGRID) [PMID 30154076]; MAP1LC3A (IntAct/BioGRID) [PMID 20562859, 22963397, 24067654]; MAP1LC3B (IntAct/BioGRID) [PMID 20562859, 33545068]; MAP2K1 (BioGRID) [PMID 27684187]; MAP3K10 (BioGRID/HPRD) [PMID 12105200]; MAP3K3 (IntAct) [PMID 14743216]; MAP3K7 (IntAct/BioGRID) [PMID 14743216, 25241761]; MAP3K8 (IntAct) [PMID 14743216]; MAPK13 (IntAct) [PMID 19135240]; MAPRE1 (IntAct/BioGRID) [PMID 26496610]; MAPT (IntAct) [PMID 26269332, 35063084]; MARF1 (IntAct/BioGRID) [PMID 26496610, 29395067]; MAU2 (IntAct/BioGRID) [PMID 35044719]; MCC (IntAct/BioGRID) [PMID 17353931].
CLTC interacts with MCM2 (BioGRID) [PMID 25963833]; MCM3 (BioGRID) [PMID 35831314]; MCM5 (BioGRID) [PMID 35831314]; MECOM (BioGRID) [PMID 30462309]; MEPCE (BioGRID) [PMID 29845934]; MFN2 (BioGRID) [PMID 32877691]; MITD1 (IntAct/BioGRID) [PMID 26496610]; MOB3C (BioGRID) [PMID 37536630]; MT-CO2 (BioGRID) [PMID 26344197]; MTCH2 (BioGRID) [PMID 26344197, 32877691]; MTF1 (BioGRID) [PMID 28416769]; MTHFD1 (BioGRID) [PMID 35831314]; MTUS1 (IntAct/BioGRID) [PMID 26496610]; MVP (IntAct/BioGRID) [PMID 26496610]; MYB (IntAct) [PMID 18548008]; MYBL2 (BioGRID) [PMID 18548008]; MYC (BioGRID) [PMID 29467282, 35013218, 36424410]; MYH9 (IntAct/BioGRID) [PMID 26496610]; MYO18A (IntAct/BioGRID) [PMID 26496610]; MYO19 (IntAct/BioGRID) [PMID 26496610]; MYO6 (IntAct/BioGRID) [PMID 11447109, 26496610, 26950368, 31672988]; N4BP2L2 (HPRD) [PMID 11301005]; NAPA (IntAct) [PMID 28877994]; NAPG (IntAct) [PMID 28877994]; NBR1 (BioGRID) [PMID 33545068].
CLTC interacts with NCALD (HPRD) [PMID 11964161]; NCBP1 (IntAct) [PMID 32960270]; NDRG1 (IntAct/BioGRID/HPRD) [PMID 17220478]; NDUFA9 (IntAct/BioGRID) [PMID 26496610]; NDUFB9 (BioGRID) [PMID 26344197]; NDUFS1 (BioGRID) [PMID 26344197]; NECAP1 (IntAct/BioGRID) [PMID 26496610]; NEDD4 (BioGRID) [PMID 18286479, 35831314]; NEDD8 (IntAct/BioGRID) [PMID 21145461]; NEK4 (IntAct/BioGRID) [PMID 25798074]; NFKB2 (IntAct) [PMID 14743216]; NFKBIA (IntAct) [PMID 14743216]; NFKBIB (IntAct) [PMID 14743216]; NFKBIE (IntAct) [PMID 14743216]; NINL (BioGRID) [PMID 26485645]; NLRP1 (BioGRID) [PMID 26344197]; NPHP1 (IntAct/BioGRID) [PMID 26638075]; NPM1 (BioGRID) [PMID 23402259, 35831314]; NR2C2 (BioGRID) [PMID 30463901]; NR3C1 (IntAct) [PMID 20195357]; NSA2 (HPRD) [PMID 11889126]; NTRK1 (BioGRID) [PMID 25921289]; NUDC (BioGRID) [PMID 35831314]; NUDCD2 (BioGRID) [PMID 32665550]; NUMB (IntAct/BioGRID) [PMID 26496610].
CLTC interacts with NUPR1 (BioGRID) [PMID 32780723]; NXF1 (BioGRID) [PMID 22658674]; OBSL1 (BioGRID) [PMID 24711643]; OCRL (IntAct/BioGRID/HPRD) [PMID 15353600, 15917292, 16902405, 19536138, 25107275, 26496610]; OFD1 (IntAct/BioGRID) [PMID 26638075]; OPTN (IntAct/BioGRID) [PMID 23414517]; PAGE4 (BioGRID) [PMID 32698014]; PAK2 (BioGRID) [PMID 35831314]; PAN2 (BioGRID) [PMID 23398456]; PARP4 (IntAct/BioGRID) [PMID 26496610]; PAXIP1 (BioGRID) [PMID 22990118]; PCDH7 (BioGRID) [PMID 36762613]; PCM1 (BioGRID) [PMID 21956701]; PDGFRB (BioGRID) [PMID 23836884]; PDHA1 (BioGRID) [PMID 35831314]; PDLIM7 (IntAct/BioGRID) [PMID 26496610]; PEPD (BioGRID) [PMID 35831314]; PER2 (BioGRID) [PMID 35122331]; PFN1 (BioGRID) [PMID 35831314]; PHB1 (BioGRID) [PMID 26344197, 27025967]; PHB2 (BioGRID) [PMID 26344197]; PHGDH (IntAct) [PMID 28877994]; PHLPP1 (BioGRID) [PMID 33397691]; PICALM (IntAct/BioGRID/HPRD) [PMID 10436022, 26496610]; PIH1D1 (BioGRID) [PMID 28515276].
CLTC interacts with PIK3C2A (IntAct/BioGRID) [PMID 26496610]; PIK3C2B (IntAct) [PMID 35044719]; PIK3CA (BioGRID) [PMID 27684187]; PINK1 (BioGRID) [PMID 31300519]; PIP4K2C (BioGRID) [PMID 35831314]; PKP3 (IntAct/BioGRID) [PMID 26496610]; PKP4 (IntAct/BioGRID) [PMID 26496610]; PLEKHA2 (BioGRID) [PMID 19786618]; PLEKHA4 (BioGRID) [PMID 31091453]; PLEKHA5 (IntAct/BioGRID) [PMID 26496610]; PLEKHA7 (IntAct) [PMID 28877994]; POC1B (IntAct/BioGRID) [PMID 26638075]; POC5 (IntAct/BioGRID) [PMID 26638075]; POLR1G (BioGRID) [PMID 34079125]; POLR2C (BioGRID) [PMID 34079125]; PPFIA1 (BioGRID) [PMID 35831314]; PPME1 (BioGRID) [PMID 26499835]; PPP1CA (IntAct/BioGRID) [PMID 22321011, 35831314]; PPP1CB (IntAct/BioGRID) [PMID 26496610]; PPP1CC (BioGRID) [PMID 23080069]; PPP2R1A (BioGRID) [PMID 26344197]; PPP2R1B (BioGRID) [PMID 26344197]; PPP2R5E (BioGRID) [PMID 35831314]; PPT1 (BioGRID) [PMID 26217791]; PRC1 (BioGRID) [PMID 31586073].
CLTC interacts with PRDM16 (BioGRID) [PMID 30462309]; PRDX4 (BioGRID) [PMID 35831314]; PRKAB1 (IntAct) [PMID 17353931]; PRKAB2 (IntAct) [PMID 24625528]; PRKACA (IntAct/BioGRID) [PMID 20936779]; PRKAR2A (IntAct/BioGRID) [PMID 26496610]; PRKCB (BioGRID) [PMID 31634457]; PRKCZ (BioGRID) [PMID 29491746]; PRKN (BioGRID) [PMID 35256949, 35509820]; PRMT1 (BioGRID) [PMID 34728620]; PRNP (IntAct/BioGRID) [PMID 29791485]; PRPF8 (BioGRID) [PMID 28515276]; PTAFR (BioGRID) [PMID 16709866, 22707565]; PTCH1 (BioGRID) [PMID 26885983]; PTCHD3 (IntAct/BioGRID) [PMID 30021884]; PTK2B (IntAct) [PMID 31413325]; PTPN23 (IntAct/BioGRID) [PMID 26496610, 27880917, 34761192]; PTRH2 (IntAct/BioGRID) [PMID 26496610]; PURA (BioGRID) [PMID 35831314]; PXN (IntAct/BioGRID/HPRD) [PMID 10330411, 31980649]; PYGB (BioGRID) [PMID 35831314]; QARS1 (BioGRID) [PMID 21988832]; RAB11A (BioGRID) [PMID 26496610]; RAB11B (IntAct) [PMID 26496610]; RAB5B (BioGRID) [PMID 26344197].
CLTC interacts with RAB6A (HPRD) [PMID 16902405]; RAC1 (BioGRID) [PMID 21291504, 31871319]; RAC2 (BioGRID) [PMID 31871319]; RAC3 (BioGRID) [PMID 31871319]; RAD18 (BioGRID) [PMID 27377895]; RAF1 (IntAct/BioGRID) [PMID 36244648, 37045861]; RALBP1 (IntAct/BioGRID) [PMID 31980649]; RANBP2 (BioGRID) [PMID 26344197]; RANBP6 (BioGRID) [PMID 26344197]; RARA (BioGRID) [PMID 23402259, 35831314]; RBM14 (IntAct/BioGRID) [PMID 26496610]; RBM39 (BioGRID) [PMID 28302793]; RBMX (BioGRID) [PMID 35831314]; RC3H2 (BioGRID) [PMID 30209976]; RECQL4 (BioGRID) [PMID 29229926]; REL (IntAct) [PMID 14743216]; RELA (IntAct) [PMID 14743216]; RELB (IntAct) [PMID 14743216]; REPS1 (IntAct/BioGRID) [PMID 26496610]; RET (BioGRID) [PMID 21956701]; RHOA (BioGRID) [PMID 31871319]; RHOB (BioGRID) [PMID 31871319]; RHOBTB1 (BioGRID) [PMID 31871319]; RHOBTB2 (BioGRID) [PMID 31871319]; RHOC (BioGRID) [PMID 31871319].
CLTC interacts with RHOD (BioGRID) [PMID 31871319]; RHOF (BioGRID) [PMID 31871319]; RHOG (BioGRID) [PMID 31871319]; RHOH (BioGRID) [PMID 31871319]; RHOJ (BioGRID) [PMID 31871319]; RHOQ (BioGRID) [PMID 31871319]; RHOU (BioGRID) [PMID 31871319]; RHOV (BioGRID) [PMID 31871319]; RICTOR (IntAct/BioGRID) [PMID 17461779]; RIN3 (IntAct/BioGRID) [PMID 32552912]; RIOK1 (BioGRID) [PMID 21081503]; RIPK3 (IntAct) [PMID 14743216]; RIPK4 (IntAct) [PMID 35914814]; RND1 (BioGRID) [PMID 31871319]; RND2 (BioGRID) [PMID 31871319]; RND3 (BioGRID) [PMID 31871319]; RNF123 (BioGRID) [PMID 29676528]; RNF4 (BioGRID) [PMID 29180619]; RNF8 (BioGRID) [PMID 35831895]; RNH1 (BioGRID) [PMID 35831314]; RPA1 (BioGRID) [PMID 24332808]; RPA2 (BioGRID) [PMID 24332808]; RPA3 (BioGRID) [PMID 24332808]; RPAP3 (BioGRID) [PMID 35831314]; RPN1 (IntAct/BioGRID) [PMID 26344197, 28877994].
CLTC interacts with RPRD1B (IntAct) [PMID 28877994]; RPS10 (BioGRID) [PMID 35831314]; RPS9 (IntAct) [PMID 17461779]; RPSA (IntAct/BioGRID) [PMID 22939629, 28877994]; RRBP1 (IntAct) [PMID 28877994]; RRM1 (BioGRID) [PMID 35831314]; RRP1B (IntAct) [PMID 20926688]; RSPRY1 (IntAct) [PMID 28877994]; RUFY1 (BioGRID) [PMID 36282215]; RUNX1 (BioGRID) [PMID 28533407]; SAFB (IntAct) [PMID 28877994]; SCYL2 (IntAct/BioGRID/HPRD) [PMID 1589293, 25852190]; SDC4 (IntAct) [PMID 28877994]; SEC13 (IntAct/BioGRID) [PMID 26496610, 28877994]; SEC16A (IntAct/BioGRID) [PMID 26496610]; SEC23A (IntAct/BioGRID) [PMID 26496610, 28877994]; SEC23B (IntAct) [PMID 28877994]; SEC24B (IntAct/BioGRID) [PMID 26496610]; SEC24C (IntAct/BioGRID) [PMID 26496610, 28877994]; SEH1L (IntAct) [PMID 28877994]; SEMA7A (IntAct) [PMID 28877994]; SEPHS1 (IntAct) [PMID 28877994]; SEPTIN2 (IntAct) [PMID 28877994]; SEPTIN7 (IntAct) [PMID 28877994]; SERPINA5 (IntAct) [PMID 24388360].
CLTC interacts with SERPINH1 (IntAct) [PMID 28877994]; SET (IntAct) [PMID 28877994]; SETD1A (IntAct) [PMID 28877994]; SF1 (IntAct) [PMID 26420826, 28877994]; SFN (BioGRID) [PMID 35831314]; SFPQ (IntAct) [PMID 28877994]; SGF29 (IntAct) [PMID 28877994]; SGTA (IntAct) [PMID 28877994]; SH3D19 (IntAct) [PMID 35044719]; SH3GL1 (IntAct) [PMID 28877994]; SH3KBP1 (IntAct/BioGRID) [PMID 14596919, 28877994]; SHC1 (BioGRID) [PMID 19380743]; SHKBP1 (IntAct) [PMID 28877994]; SIPA1L3 (IntAct) [PMID 28877994]; SIRT6 (BioGRID) [PMID 34244565]; SIRT7 (BioGRID) [PMID 22586326]; SLBP (IntAct) [PMID 28877994]; SLC25A3 (BioGRID) [PMID 26344197]; SLC25A46 (BioGRID) [PMID 32877691]; SLC35B2 (IntAct/BioGRID) [PMID 26496610]; SLK (BioGRID) [PMID 35831314]; SMAP1 (BioGRID) [PMID 15659652]; SMN1 (IntAct) [PMID 28877994]; SMN2 (IntAct) [PMID 28877994]; SMTN (IntAct) [PMID 28877994].
CLTC interacts with SMURF1 (BioGRID) [PMID 23184937]; SNAP91 (BioGRID) [PMID 10748223]; SNCA (BioGRID) [PMID 18614564]; SNRNP40 (BioGRID) [PMID 37689310]; SNRNP70 (IntAct) [PMID 28877994]; SNW1 (IntAct) [PMID 28877994]; SNX5 (BioGRID) [PMID 15133132]; SNX9 (IntAct/BioGRID/HPRD) [PMID 11799118, 12952949, 28877994, 37100772, 37219487]; SOAT1 (IntAct/BioGRID) [PMID 26496610]; SON (BioGRID) [PMID 35831314]; SORBS1 (IntAct) [PMID 28877994]; SORBS2 (IntAct/BioGRID) [PMID 26496610, 28877994]; SPART (IntAct/BioGRID) [PMID 19765186]; SPATC1L (IntAct) [PMID 35914814]; SPDL1 (BioGRID) [PMID 30258100]; SPINT1 (IntAct) [PMID 28877994]; SPTAN1 (IntAct/BioGRID) [PMID 28877994, 35831314]; SPTBN1 (IntAct/BioGRID) [PMID 28877994, 35831314]; SQSTM1 (IntAct/BioGRID) [PMID 28877994, 33545068]; SRC (IntAct/BioGRID) [PMID 17785434, 28877994]; SRRM2 (IntAct) [PMID 28877994]; SRRT (IntAct) [PMID 28877994]; SRSF11 (BioGRID) [PMID 35831314]; SSBP1 (BioGRID) [PMID 35831314]; SSR1 (IntAct) [PMID 28877994].
CLTC interacts with SSR3 (BioGRID) [PMID 26344197]; ST13 (BioGRID) [PMID 35831314]; STAM (BioGRID) [PMID 16431367, 16716190, 29604273]; STAMBP (IntAct/BioGRID) [PMID 16431367, 16716190, 26496610]; STAMBPL1 (IntAct/BioGRID) [PMID 16716190, 26496610, 28514442, 33961781]; STAU1 (BioGRID) [PMID 23125841, 30948266]; STIP1 (BioGRID) [PMID 33239621]; STK4 (IntAct) [PMID 23386615]; STOM (BioGRID) [PMID 26496610]; STOML2 (IntAct) [PMID 28877994]; STON2 (IntAct/BioGRID) [PMID 26496610, 28877994]; STX2 (BioGRID) [PMID 29360461]; SUMO2 (BioGRID) [PMID 32786267]; SVIL (BioGRID) [PMID 12202484]; SYNJ1 (BioGRID) [PMID 12057195]; SYNPO (IntAct/BioGRID) [PMID 26496610]; TAB2 (IntAct) [PMID 14743216]; TANK (IntAct) [PMID 14743216]; TCF7L2 (IntAct/BioGRID) [PMID 30833792]; TECR (BioGRID) [PMID 26344197]; TES (BioGRID) [PMID 28378594]; TET2 (BioGRID) [PMID 29735542]; TEX101 (IntAct/BioGRID) [PMID 30097533]; TFAP2A (HPRD) [PMID 1587861]; TFCP2 (BioGRID) [PMID 31501420].
CLTC interacts with TFE3 (IntAct/BioGRID) [PMID 17353931]; TFRC (BioGRID) [PMID 34709727]; TGM2 (BioGRID) [PMID 35831314]; TIPARP (BioGRID) [PMID 35439318]; TLE2 (BioGRID) [PMID 37689310]; TLN1 (BioGRID) [PMID 35831314]; TMCO1 (BioGRID) [PMID 26344197]; TMEM94 (IntAct) [PMID 35044719]; TMPO (BioGRID) [PMID 28902428]; TMPRSS11B (BioGRID) [PMID 34709727]; TNF (BioGRID) [PMID 27545878]; TNFRSF1A (IntAct) [PMID 14743216]; TNFRSF1B (IntAct) [PMID 14743216]; TNIP2 (BioGRID) [PMID 27609421]; TNK1 (IntAct/BioGRID) [PMID 26496610]; TNK2 (IntAct/BioGRID/HPRD) [PMID 11278436, 11799118, 16137687, 19798056, 26496610, 28739485]; TNRC6A (IntAct/BioGRID) [PMID 26496610]; TNRC6B (IntAct/BioGRID) [PMID 26496610]; TOLLIP (BioGRID) [PMID 33545068, 35271311]; TOM1 (BioGRID/HPRD) [PMID 14563850, 15657082, 16412388, 34761192]; TOM1L1 (IntAct/BioGRID) [PMID 16412388, 17785434, 19798056]; TOM1L2 (BioGRID) [PMID 16412388]; TOMM22 (BioGRID) [PMID 26344197]; TP53 (BioGRID) [PMID 25144556, 29653964, 32807901]; TRADD (IntAct) [PMID 14743216].
CLTC interacts with TRAF2 (IntAct) [PMID 14743216]; TRAF3IP1 (IntAct) [PMID 31413325]; TRAFD1 (IntAct/BioGRID) [PMID 26496610]; TRIM28 (BioGRID) [PMID 29955894]; TRIM33 (BioGRID) [PMID 35831314, 36261009]; TRIM37 (BioGRID) [PMID 33194618]; TRIM67 (BioGRID) [PMID 36215168]; TROAP (IntAct/BioGRID) [PMID 26496610]; TUBB2B (BioGRID) [PMID 35831314]; TUFM (BioGRID) [PMID 26344197]; U2AF2 (BioGRID) [PMID 26641092]; UBA1 (BioGRID) [PMID 35831314]; UBC (IntAct) [PMID 20360068, 26496610]; UBE2I (IntAct) [PMID 20936779]; UBE2M (BioGRID) [PMID 28581483]; UBE3A (BioGRID) [PMID 29511261]; UBL4A (BioGRID) [PMID 23246001]; UCHL3 (BioGRID) [PMID 30559450]; UFL1 (BioGRID) [PMID 32807901]; UHRF1 (BioGRID) [PMID 35831314]; UNK (BioGRID) [PMID 25737280]; UPF1 (BioGRID) [PMID 35831314]; UQCRB (BioGRID) [PMID 27684187]; UQCRC2 (BioGRID) [PMID 26344197]; UQCRQ (BioGRID) [PMID 26344197].
CLTC interacts with USO1 (IntAct/BioGRID) [PMID 26496610]; USP48 (BioGRID) [PMID 35831314]; USP7 (BioGRID) [PMID 35831314, 36243803]; VAT1 (BioGRID) [PMID 35831314]; VCAM1 (IntAct/BioGRID) [PMID 19738201, 22623428]; VCL (BioGRID/HPRD) [PMID 8276759]; VCP (BioGRID) [PMID 35831314]; VDAC1 (BioGRID) [PMID 26344197]; VDAC2 (BioGRID) [PMID 26344197]; VDAC3 (BioGRID) [PMID 26344197]; VIM (BioGRID) [PMID 35831314]; VIRMA (BioGRID) [PMID 29507755]; VPS33A (BioGRID) [PMID 35831314]; VTI1B (IntAct/BioGRID) [PMID 26496610]; WASHC2A (BioGRID) [PMID 35831314]; WASHC4 (BioGRID) [PMID 35831314]; WASHC5 (BioGRID) [PMID 35831314]; WDR5 (BioGRID) [PMID 33022573]; WNK1 (IntAct/BioGRID) [PMID 20936779, 26496610]; WNK3 (IntAct/BioGRID) [PMID 32707033]; WWP2 (BioGRID) [PMID 31048545]; XPR1 (IntAct/BioGRID) [PMID 26496610]; XRCC6 (BIND/IntAct/BioGRID/HPRD) [PMID 15383276]; YAP1 (BioGRID) [PMID 31501420]; YWHAB (BioGRID) [PMID 35831314].
CLTC interacts with YWHAG (HPRD) [PMID 15324660]; YWHAQ (BioGRID) [PMID 15161933]; YWHAZ (IntAct/BioGRID) [PMID 15161933, 35831314]; ZBTB18 (IntAct/BioGRID) [PMID 35800763, 36414381]; ZDHHC5 (IntAct) [PMID 31402609]; ZFYVE9 (BioGRID) [PMID 23222715]; ZMPSTE24 (BioGRID) [PMID 26344197]; ZNF598 (BioGRID) [PMID 28685749]; ZNF746 (BioGRID) [PMID 25315684]; ZRANB1 (BioGRID) [PMID 35944360].
CLTC is in a complex with ACAP1 (CORUM) [PMID 17664335]; ACTG1 (CORUM) [PMID 9463375]; AP3B1 (CORUM) [PMID 23676666]; ARHGEF1 (CORUM) [PMID 23676666]; ARHGEF2 (CORUM) [PMID 23676666]; CAPZA1 (CORUM) [PMID 23676666]; CAPZB (CORUM) [PMID 23676666]; DNM2 (CORUM) [PMID 23676666]; DOCK7 (CORUM) [PMID 23676666]; FKBP15 (CORUM) [PMID 23676666]; HERC1 (CORUM) [PMID 9233772]; HSPA1A (CORUM) [PMID 9233772]; HSPA8 (CORUM) [PMID 9463375]; NEDD4 (CORUM) [PMID 23676666]; PFN1 (CORUM) [PMID 9463375]; PI4K2A (CORUM) [PMID 23676666]; SLC2A4 (CORUM) [PMID 17664335]; TUBB2B (CORUM) [PMID 9463375]; VCP (CORUM) [PMID 9463375]; WASHC2A (CORUM) [PMID 23676666]; WASHC4 (CORUM) [PMID 23676666]; WASHC5 (CORUM) [PMID 23676666].